Influenza A virus (A/Korea/426/1968(H2N2)) polymerase PB2 (gene: PB2)
Homo sapiens, Enrichr library Virus-Host PPI P-HIPSTer 2020

Set type: human proteins that interact, or are predicted to interact, with a virus or viral protein
Resource: http://phipster.org/

Genes (24):
- GRB2 (growth factor receptor bound protein 2)
- SRPK2 (SRSF protein kinase 2)
- KPNA1 (karyopherin subunit alpha 1)
- ITGA4 (integrin subunit alpha 4)
- PFAS (phosphoribosylformylglycinamidine synthase)
- CSNK2A1 (casein kinase 2 alpha 1)
- EZR (ezrin)
- YWHAB (tyrosine 3-monooxygenase/tryptophan 5-monooxygenase activation protein beta)
- YWHAH (tyrosine 3-monooxygenase/tryptophan 5-monooxygenase activation protein eta)
- TRIB3 (tribbles pseudokinase 3)
- YWHAE (tyrosine 3-monooxygenase/tryptophan 5-monooxygenase activation protein epsilon)
- YWHAG (tyrosine 3-monooxygenase/tryptophan 5-monooxygenase activation protein gamma)
- YWHAQ (tyrosine 3-monooxygenase/tryptophan 5-monooxygenase activation protein theta)
- CDK2 (cyclin dependent kinase 2)
- KPNA6 (karyopherin subunit alpha 6)
- KPNA4 (karyopherin subunit alpha 4)
- SRC (SRC proto-oncogene, non-receptor tyrosine kinase)
- DIAPH1 (diaphanous related formin 1)
- SFN (stratifin)
- BRCA1 (BRCA1 DNA repair associated)
- VARS1 (valyl-tRNA synthetase 1)
- GSK3B (glycogen synthase kinase 3 beta)
- YWHAZ (tyrosine 3-monooxygenase/tryptophan 5-monooxygenase activation protein zeta)
- STAT1 (signal transducer and activator of transcription 1)
